hemochromatosis type 2A
Homo sapiens, GenCC gene-disease validity submissions

Identifier: MONDO:0011216

Genes (1):
- HJV (hemojuvelin BMP co-receptor): definitive (autosomal recessive, ClinGen) PMID:14647275 PMID:14982873; strong (autosomal recessive, Genomics England PanelApp); strong (autosomal recessive, Labcorp Genetics (formerly Invitae)) PMID:14647275 PMID:14982867; definitive (autosomal recessive, G2P) PMID:14982873; 2 more
